# H4K5ac_H9

Organism: Homo sapiens
Source: Harmonizome dataset Roadmap Epigenomics Histone Modification Site Profiles
Set type: histone modification site profile
Association: gene-histone modification site profile associations by modification of histone near gene in cell or tissue
Measurement: histone DNA-binding by ChIP-seq

Genes (2765):
ZRANB3, MYL4, UTP23, MTHFSD, ARPC4-TTLL3, CD68, TMED5, ZFC3H1, GNL3L, STARD3NL, DNMT1, COX10, STN1, ZMYM2, MFNG, EDC3, MAP4K4, FAM120B, LOC339807, NDUFAF2, SIKE1, ZNF655, SPTSSB, GRB14, SLC39A13,
NRF1, WDR82, RNF138P1, NECAP1, ATP6V0E1, PSMD7, NPAT, TAS1R3, FBXO21, MYEOV, STAC, PRXL2B, UBE4A, OIP5-AS1, CTDSPL2, UBAC2-AS1, KCNH1, CH25H, SLC25A36, PIEZO2, C11orf58, SELENOF, RAB33B, THAP2, C2CD3,
ARL3, SNORD115-31, COX16, ZNF428, SCAF11, NRADDP, LOC440600, LRRC18, CLNS1A, COA7, FGFR1OP2, LOC730102, MIR1913, KLHL8, C1QC, VPREB1, BLTP3A, UTP18, TMEM158, TSN, GRIA1, CDC27, SNORA27, TTC31, NEU1,
SEC61G, TBL1X, CYBRD1, FRAT1, ORMDL1, THSD1P1, GMEB1, NDFIP1, BATF2, CYP26B1, MRPL1, ERAL1, E2F7, ST6GALNAC2, NDRG3, TNKS2, SNORD50A, COG5, MTX3, CDKN2B-AS1, ZNF276, AGO2, GRK1, RHBDD1, GJD3,
NAA16, AASDH, PRMT2, SLC39A14, SCGB2B2, HS3ST3B1, CALCA, PEX7, IMMT, LINC00526, RNF175, LPXN, TRAM1L1, CENPQ, TBC1D31, MIR4707, SLC25A17, ANKRD11, MYLIP, PRTFDC1, RRN3, ST7L, TERF2IP, TIMM17B, OSER1,
SNORD115-6, SCARNA10, PRKACB, INHBE, SNHG6, LOC100289361, ALX4, H2BC8, ZNF141, CHD1L, CMC2, HSPA2, AFG3L2, COXFA4L2, PAPOLG, MAGOHB, USP32, AARS1, HAUS8, ING4, PPCS, NAF1, AOC4P, PTPN11, DIP2A,
TCF12, PDLIM7, HELQ, SLC35A5, LIN52, MFSD12, HIGD1A, SKAP2, TGDS, CASD1, SLC36A4, SPRING1, SNX21, BCCIP, MAPK1IP1L, ANAPC10, CEP15, SLC5A3, GRID2, FIGN, HMGA1, DCAF12, PNN, ZSCAN25, BORA,
PCCA, MARVELD2, FMC1, TMUB2, NFAT5, CDK5R2, DNAJC15, PPIG, CD300A, OCIAD1, AIF1L, DAB2IP, INKA2, PRLR, GATD3, SEPTIN7, KHDRBS1, RASGEF1B, LOC284798, CLDND1, OSTC, YME1L1, CCNT2, UBLCP1, TMEM209,
MTO1, FBXO8, FGD6, OXSR1, SNORD77, BCL2L1, BOD1L1, PPIL3, PIK3AP1, ATP8B2, PRMT1, IDH1, MRGPRF, POLR1E, ASNS, PTPN4, ETV3, NDUFB2, CACNG1, GPR4, RIPK2, BTG1, BAG1, CARNMT1, ZBTB35,
BZW1, GAREM1, ZNF92, HS3ST2, PRDM12, ZBTB43, ANKHD1-EIF4EBP3, MICALL2, ANO6, PCYT1A, EFS, CCDC90B, ANLN, OR52E4, MSL2, ERICH4, MAU2, TMEM126B, MRPS33, S1PR2, GPR101, GLIS3, ERAP1, PPP1R14D, TIAL1,
SMC1A, RB1CC1, VPS37C, RTKN, CATSPER2P1, TSPAN3, C19orf81, ZBTB10, TMEM186, EGLN3, CDC42BPB, ZNF3, OSTF1, GPX7, GUSB, COG2, KDM4B, METTL3, NFS1, CAMK2D, BRD8, LAMTOR2, SEC62, VPS18, CHST4,
MAGI2-AS3, LIMA1, RAD54L, PLA2G6, MORF4L1, ASXL2, SPG7, MSH2, RGL4, PALD1, NDC80, ASIC3, RNF125, MRPL27, SCO1, TST, SNHG20, CDC73, STRN3, SNORD115-33, LIN9, BRIP1, POLB, SCD, RRP15,
CKS2, ISCU, ZC3H10, AVPR2, LCN2, NSUN3, MRPS27, ATAD2B, ZFR, C16orf96, MRPL50, PITPNC1, TRHDE, PRH1-PRR4, MIR302A, ABR, PCBP4, NSMCE1, SPI1, SUCLA2, SLC66A1LP, ASMT, MEGF8, IPMK, ZNF84,
EMSY, SF3B5, SNORA51, ERLEC1, FLJ30679, MAD2L1, GEMIN8P4, PALM2AKAP2, DNAJB6, PLA2G3, ERC1, LPIN3, CASP9, TTK, AFF4, NDUFS5, CNOT11, RPS6KL1, RAB1A, RPL23A, LARS1, NIF3L1, DEPDC5, SNORD31, FBXW11,
ZZZ3, ATG16L1, DAGLB, SRD5A1, CEP70, MIR1538, CCDC120, ZSCAN22, RCN2, AUH, PRPH, EID1, PROCA1, CR1, TSPAN14, TMEM123, PARP2, KLHL24, MBLAC1, SNORD52, TMEM219, GPR161, KLHL27, MIR498, EIF4B,
TPGS2, NINJ2, ZNF737, USP22, CEP135, MIF, S100A2, RAN, POLR3F, TSNAX-DISC1, MIR153-2, NPM1, ECSIT, STK35, MIR760, WRAP53, NODAL, NOCT, DLGAP1, TOGARAM1, DHX40, ABHD11, CCDC172, SRRD, ALKBH8,
KDM8, SNORA4, NHLRC3, ILF2, TIMMDC1, EEF1AKMT2, ATP8B1, SMIM14, SNORD96A, PFDN1, DBF4, RFX3, CBR4, CLASP2, ZNF484, CCT4, ELL2, LIPT1, MRPL58, CCND3, MIPOL1, ZNF397, TRIM54, TAF7, UBXN11,
FARS2, GTPBP8, SHISAL2A, FAHD1, ZNF501, ANO2, SLC13A3, HACD1, MRPS18C, ZNF207, TDP2, FAM135A, PPP3CA-DT, CENPBD1P, DDX52, RASSF10, CLN6, CYP2F1, CASP8AP2, PEX13, DEAF1, ZNF547, SHISAL2B, KLHL12, ZMYND12,
OSBPL1A, FRMD6-AS1, ACSF3, CCK, TM2D1, TRIAP1, DCTN6, MIR497, CEBPB, CARF, NIT2, ADIG, FERMT2, SNORA67, MCTS2, IDE, BNIP3L, UPK2, MRPL46, GJB7, PSMD11, HIBADH, KIFC3, ASB16-AS1, NDUFAF6,
BEST2, CDNF, H2AC12, RAMAC, ODR4, ANKRD13C-DT, NBR2, MIR1827, RNLS, GNB2, DUOX2, TIPE1, QTMAN, LIN28A, ASPRV1, OGT, ANAPC7, SHISA5, DDX27, PICALM, NUP153, CDK5, CFAP418, POLR3G, DCAF13,
MYL2, SLC30A7, ZFYVE27, HENMT1, SRSF3, TCERG1, NSUN2, LRBA, MYO1E, NLRC3, NEURL2, NINL, PDCD2L, PPIL4, NFYA, GET4, CLHC1, CAPRIN1, KICS2, ALDH6A1, SLX4IP, FBXO22, SIGLEC9, GSTO1, ACSS2,
SUGT1, DGKZ, IRF2BP2, SYPL1, HMGB4, NSMAF, NUFIP1, SENP1, FGF14-IT1, BRCA2, RCHY1, LYPLA2, ZNF749, SMIM20, GRN, KMT2E, RRAGD, MRPS6, C17orf58, TSNAX, CAMLG, C5orf22, CBFB, SLC6A3, LDAH,
UST, MIR600, XPO1, OBI1, CD200, PLAA, ATG3, CCNC, RRP8, NUDT12, TMSB4X, LOC100505715, RBBP7, EEF1G, GPR157, MRPS35, SMC5, MAGED1, HTRA1, SLC45A2, ILDR1, LIMK2, MRPL13, LGI2, RAB5A,
KTI12, GOLM2, ADD2, RINL, WDR53, EIF2A, RPL7, BEND6, LOC100270746, KBTBD2, SARAF, NONO, HTR2C, MAFA, ZNF18, SLC25A32, PRKAR1B, DDX23, PRPS1, CENPH, WWP2, IRS4, KPNA5, LOC100379224, CAMKMT,
TAC4, FGF8, CISD2, ZNF830, ZNF140, COPS2, ZFAND6, TRPM7, COX7A2, TRIP6, GAR1, ADCY3, IGFBP2, SYDE2, NFATC2, APBA2, FBXL5, SEC14L1, DPP8, CD4, MTF2, MDS2, FRA10AC1, NANP, SSBP1,
LEPR, C19orf44, PRND, STAU1, WBP1, LIN7C, APC, NUP42, IGFBP3, MOXD2P, MIR4683, BTN3A2, ANKRD50, S100A4, ERGIC2, PPIE, KIAA1328, UFC1, SFSWAP, VEZF1, TMF1, SNORA17A, DDX42, GPS2, CEP170,
LOC100129917, MED18, FAF2, UBL7, PVALEF, HNRNPK, SNX29, TRA2B, C11orf24, C7orf57, SEC61A1, TASOR, APBA3, RAB27A, LOC100128288, MIR106B, OTOP2, CER1, C10orf88, RNF149, USPL1, VBP1, PRRC2C, CCNL1, DDA1,
PMS2, FRG1BP, GSTCD, ZNF239, PAFAH1B1, CNR2, PIGM, EEF1B2, METTL18, XRCC1, GRHL2, TOX, DPY19L3, RBBP5, ECE2, RPL29P2, ZNF219, EZH2, SFT2D3, IMMP2L, MNAT1, SCO2, RBL2, MAGED2, ZNF8,
CCKAR, GPATCH8, MMS22L, NOL7, ENAH, SKP2, BTN2A1, PARL, BRI3BP, TRAPPC2B, SH2B1, LGALS14, G3BP2, RAP2B, MSRA, PER2, JAG2, SACK1E, TRPC4AP, LETMD1, AHCYL2, ARGLU1, SLC44A1, MDM4, SKIL,
ZDHHC17, DHX36, MTHFD1L, SEC11C, LOC100507634, ANP32E, BECN1, TMEM169, SSC5D, SNX32, CCDC107, RPL5, ZMAT2, TBKBP1, SERINC1, LSM1, ERCC6, PCBD2, GLO1, AP1S2, MIR3652, MTHFD2L, MAP4, ZNF805, ODAD1,
RBM26, ZBED6, RBL1, TTC14, NUDT4, INO80, ERP29, CNOT4, COXFA4, KHDRBS2, VAPB, DNAJB12, SMYD5, SEC23IP, HNRNPH2, EME1, PCDH7, WDR77, SFXN2, ZNF563, ANAPC13, PRSS42P, PPME1, ZNF398, BPIFC,
IST1, JPT1, MSN, CCDC43, PSMA1, CCDC77, PCDHGA11, EIF4ENIF1, ZNF236, SHLD1, YES1, NBAS, THAP5, ATP8A1, KYAT3, WFDC2, DNAAF11, DNAJC27-AS1, LRFN5, VRK2, TMEM200B, MED17, ONECUT2, MIR4522, SLC4A8,
PYGL, LDHB, ABTB3, SLC16A5, TLR5, TRA2A, RAB3GAP1, ATAD5, CRADD, FASN, TMEM161B, NR1H3, FAM241B, SNORD25, CCDC50, KIT, SIAH1, CCDC18, ZNF682, CD2AP, KANSL1L, NRDC, POLQ, NUDT9, CDC23,
RNF34, HDX, PCF11, CCDC191, DMC1, METTL9, SEZ6L2, LRRN4, POLD3, FANCD2, SNORA5B, PF4, NMNAT1, WASF1, AZI2, SLC16A1, LOC100128164, GSTO2, TAF11, RNF6, FBXL4, VPS35, FASTKD4, DNAJC3, CDHR5,
PDIA5, GEMIN7, NCAPH2, MIR3661, METTL4, FNTA, UBB, POLR1F, TRIM61, BTAF1, CMTM8, DEF6, CDH24, H3C6, RSL24D1, PPP1R8, GNA13, DUS4L, UBE2D3, MIR367, C12orf60, TARDBP, MIR371B, TARBP2, PAIP2,
FBXW4, ZFP90, FOXP2, SOX7, FMR1, MIMS1, PJA2, ZIC1, MED6, RAB14, DNAJB9, IRGM, HEATR1, ZBTB6, NR2C2, TPT1, ZNF592, POLR2B, MIR636, TRIM32, H1-0, MIR1468, MRPL44, UBQLN1, SOCS2,
LOC643339, MCM4, PLIN5, KIF5C, KDM5A, ZNF391, LMF2, DOCK5, PIK3R3, BLM, TMEM230, RANBP6, HNRNPA3, ADO, REEP3, FRG1, DMAC2L, ZNF184, TMEM63C, PUM1, FKBP5, ACTL10, H2AX, COX8A, CHST3,
ZNF638, SNRPA, ZNRF3, RHOBTB3, NADK2, ID3, CTSH, FAM47E-STBD1, NHLRC2, POLR1G, TCTN3, TCTA, HMBOX1, MUC12, TFB2M, SLC4A1AP, GUSBP5, ARID3B, TKFC, MRPL51, PTBP2, GDE1, ALS2, ZNF252P, POLR2M,
MIX23, CEP76, KATNBL1, PES1, TMEM64, DNAJC10, IGF2BP2, DUSP11, ATP6V0D1, TTC3, DSC2, PPP2CA, TRIM56, SNORA10, SRSF1, PIGB, ERCC6L2, XRCC6, KLHL42, LINC03033, CYTH1, RSBN1L, CKAP2, ATOSB, HECTD2,
LCTL, VWA8, IMPACT, KIF20A, RIC8B, ARL4C, RBM33, LRRC28, HCG11, C1RL, C1orf226, NVL, SWSAP1, SAYSD1, CASP2, IFNGR2, FBLN2, RBM8A, HS6ST1, LINC00467, EED, ZNF195, SLC39A10, ARID1B, TJP1,
LOC728752, PHIP, LEPROTL1, CNNM2, ARMH3, MIR148A, TRMT1, SMURF1, DLX2, LNP1, THAP9, HDAC2, SCD5, FUT9, GABARAPL1, CALR3, CLCN3, PHLDA1, KDM6B, ANAPC1, TCEA3, DPM1, CHRDL1, HOXB5, H3P6,
CCR5, SRP14, RCC1L, TTI1, ARG2, EXOSC10, MDGA2, GARIN2, TOM1L1, PDCD10, ZNF189, CCDC184, LY86, NAV2-AS4, OGG1, ATP5MC3, RFX5, ZCCHC2, RTN2, GIN1, GPR153, ITSN1, TMEM267, TSGA10, FGGY,
TMEM154, PSMC3, EDRF1, DPH3, PBDC1, PDSS2, H2AC20, RPSA2, CNPY4, KLF4, CRBN, MAMDC2, GNPNAT1, ZNF420, ANKRD33, COQ7, DPY19L4, SNRPD1, LCMT2, SLC68A1, ETFDH, ZNF225, TSPAN4, PEX39, COL25A1,
SCAF8, ZNF850, CEP85, ARID4B, RTN4IP1, FTCD, PPP1R3D, ZNF385D, ATXN7L1, YAE1, MIR195, FBXO45, FRMD8, ZNF568, FAAP24, UBAP2, HAUS4, WWC2, OAZ2, DPPA4, RRP7A, MIR3656, MASTL, NDUFV2, PSMD1,
ASB13, TFCP2, PPAT, LOC145783, ESR2, GID4, C3orf52, ADGRD1, RBM14-RBM4, SNAPC4, WDR36, MIR100HG, ITGB3BP, PRKCSH, MIR339, ARID3C, HSPA4L, FBXL20, TRIM45, ZNF10, CEP57, ARFGEF2, DR1, SLC12A8, HMGCR,
TMEM208, ZNF148, RCN1, RBM20, FAM13B, GJA5, NEK9, RAD52, HABP4, GPR156, ZMAT5, RBM18, COPS7A, CERS5, ZNF266, COG7, ERI2, KCNK5, QTRT2, RGS7BP, SETDB2, UPP1, PLEKHA8P1, PKIA, MIR539,
PPY2P, PDGFD, TEX10, PNPLA6, SUPT16H, UTP3, RFC1, FOXJ3, HBS1L, LARP4, AP5Z1, SNORD83B, NUF2, PLK4, EIF2B5, ZNF573, TBC1D15, WBP11, BOLA3, ATF7IP, IGHMBP2, FZD9, SDC1, PRSS22, SPEN-AS1,
SIM2, RPF1, TAF15, SRRM1, LSM4, MIR3175, MIR302D, IFNGR1, MC5R, ITGA2, C18ORF21, GINS3, LOC646903, RPL22L1, PXT1, BANF2, GRIN2A, LOC100131564, ZNF138, GLI2, BLOC1S2, USE1, ANKK1, ZNF490, SNX25,
TNPO3, SDHAF4, RHOB, VPS39, ANKRA2, YARS2, RPTOR, RAB15, DZANK1, PCM1, MBIP, RIOK2, NIPSNAP3B, ADGRA3, LOC100507053, SUMO2, CDC123, TMEM237, DNAJC11, CPEB4, ZNF408, STX17, CSTF2T, MFSD11, SART1,
SUGP1, PATL1, SNORD27, MIR1182, ARHGAP5, ITGB1BP1, ZNF302, PARP16, KLHL9, MED28, MAN2A1, GSG1L, SPOPL, DHX29, RGS5, PIK3C3, LYG2, EIF2AK4, SNRPB2, TYK2, TBC1D2, DYNLT5, TMEM167A, C20orf144, MIS18BP1,
CEP89, MAPKBP1, COMMD4, GNAT1, YIPF3, SLTM, KAT6B, HIF1A, DDX59, HAT1, SLC35B3, HEBP2, CPSF6, COQ10B, C10orf90, LOC81691, LAS1L, FZD8, SLC13A5, COPS7B, RPL4, ATOH1, SIX4, SLC25A5-AS1, ZNF646,
USP9X, CHRAC1, IFFO1, CYP2S1, MGC16025, INAFM1, NUDT6, H3C7, ADPRH, LOC100289473, ATAD2, CHMP5, MRPS9, SELENOK, KDM4A, ARPC4, ART3, SPAG5-AS1, PREPL, GRM3, ULBP1, ATL2, P4HA3, AP1AR, ME1,
SNX19, GPATCH3, ZCCHC9, MAIP1, CWC22, PON1, DCTN5, HS1BP3, S100PBP, DDX21, ZNF580, ZNF550, PNISR, FABP5, PTK2B, TOMM70, ARL6IP6, CATSPER4, TSEN15, DHFR2, TTC41P, MAGEF1, TMEM128, ZNF788P, MLNR,
CEP43, RABGGTB, MRPS11, C6orf141, ATIC, ZIK1, CHM, CTSA, LSM14A, GPR63, FBXO40, BRIX1, RAD51C, ACER3, RBM48, ANKRD13C, COL22A1, CX3CR1, NELFA, DYNC1LI1, LRRC8B, TOPBP1, CDC25A, TIMM21, UBXN2A,
DUSP4, HAS2, CRIP3, LBH, RBM7, GLMN, ELP1, TEX22, TRIM35, SMARCE1, NBN, PTP4A1, MESD, DNAJA3, HNRNPUL1, CDCA7, THOC1, CLK1, STOML2, GABPA, SNHG11, KLK10, B3GALNT2, RPP30, MEX3B,
TFPT, ACTC1, KCTD3, GLS2, BDNF-AS, ZNF571, PPIH, SHROOM4, SLFN12, MRPS7, CTCF, SNTB2, FBXL9P, OSGEPL1, SLC71A1, PEX1, THAP11, CEBPZ, ACOT13, AKAP1, FAM221A, AKR1A1, RAMP2, CD302, LRRC1,
ARHGAP10, SFR1, RPL32, ZNF252P-AS1, AIG1, OXT, CCT8, PPID, MYCL, ERMARD, AFF1, DCAF10, HTT-AS, ETNK1, RPUSD2, MIR302B, CREM, DYNLT2, SAP18, CALML3, VTN, MYLK3, DARS1, HNRNPA1, ABCF3,
UBAP1, PFDN2, DIO1, RNF13, CCDC124, PLAUR, C12orf43, ASAP1, AFAP1-AS1, ZNF644, MTHFS, MROH8, TENT4B, ING3, CPSF3, TMEM116, IFRD1, NUDT16L2P, PRKRIP1, ANXA7, TFDP2, ATXN1L, CDKL2, INTS12, SLC35F2,
SBK2, VWDE, FAM169A, MTERF1, KLHL18, RAB18, GCK, RPPH1, S100A16, MSL3B, HSP90B1, HNRNPA0, ANXA4, ACSM6, KLK12, PPP2R5B, SERINC5, PMS1, SMG7, ITGB8, RPP25L, MOCS3, DMTF1, CCNB1, MIR3618,
ACBD5, NOP10, USP49, AP3S1, SPIN1, RBM25, AADACL3, CAPN14, HLTF, DNAJC27, DUS2, SLC38A7, CSRNP2, SINHCAF, RAD51, ZNF502, SNORD51, UBE2B, JMY, CIMIP6, RPAP2, TCEANC, MIR4442, CNOT8, OGA,
ZRANB2, LEO1, CENATAC, RNF4, B3GALT6, ERCC8, SNORD26, CHAMP1, PHF8, EIF3I, PCDHAC1, ALG13, BOLA3-DT, DCAF8, CELF1, PRKDC, TIMM17A, BBS12, TOMM40, EXOSC4, TAGLN, GLRA4, XPNPEP3, GGNBP2, TUFT1,
ZIC3, ZNF493, ENO4, PPM1L, C9orf72, NUDT4B, ZC3H6, GIPC2, STOX2, DNAJB5, TRIM71, RABL3, CDON, MPST, KNTC1, MAP3K13, CACNG5, C5orf34, LINC02913, STK33, CDH3, AFDN, ZBTB8A, ATPAF2, SIGLEC12,
DHX35, HAUS2, PLEKHA3, ECD, C4orf46, HNRNPC, PAFAH1B2, ZC2HC1A, SNX14, LOC100507250, H1-4, MUC17, MIR623, POFUT3, ZNF613, ACVR1B, YJU2, REXO2, PROP1, OSBPL10, SFPQ, SNORD75, USP8, HSD17B10, CDK13,
PPWD1, KLHL28, IGF2BP1, ZNF512B, DENND4A, CAB39L, METAP1D, GPN1, DLL1, SUCLG2, PLOD1, BPHL, UBE2K, LRIG2, ADAMTS12, PGM2L1, TMEM135, ANXA5, PIM1, PLPP1, FNBP1L, SMARCB1, PAQR9, ADAT2, NOP2,
FANCI, CCT2, USP15, YY1, PTGES3, MAPDA, TTL, MED13, FBXO42, CPNE1, ZNF569, NDUFB5, KCTD20, NIT1, CBLB, CCDC121, LOC339529, CD44, MOGAT1, TCAIM, HNRNPH3, CEBPE, RICTOR, EMILIN1, ORC6,
STX18, QPRT, SRCAP, PRR5L, PRKCI, LUC7L2, CENPO, RBPJ, BLOC1S5, COL1A2, EAF1, CASQ1, RAD1, OPALIN, SCRN2, ILK, CTSC, COA6, ATP1A2, TBP, DUOXA2, ZFP91-CNTF, PPP1CB, ZNF615, SMG7-AS1,
PEX12, SAR1B, PALS1, NUP85, SLC10A4, TACO1, CARTPT, VCL, C16orf46, ATF2, TNRC6B, AIMP2, DIAPH2, USO1, PAX1, ING2, LEMD2, LOC728743, SMC4, HDHD2, HAGH, PTPRG, SLC25A40, UGDH, C4orf36,
TAMM41, LOC90784, MIR4667, CHUK, DCTD, VEZT, LOC645434, ARMC8, JARID2, B3GNT4, LAMTOR5, PSMB2, PPA2, ZFP42, HMGB2, CDKL1, CENPF, NGDN, SNORD76, THAP6, CREB1, SLC9B1, LRRC58, GSX2, SNORA52,
SOCS4, TCEAL4, CRIM1, SERBP1, ZER1, ZNF836, CFAP70, TBC1D19, CD320, WASL, ZNF304, ICAM3, ZBTB48, TMC2, DNAAF10, GPN3, SUPT7L, SH3GL3, TMEM131L, PPP2R1B, ZC3H12D, FAM234A, ADPRM, ERLIN2, ZNF34,
IGF2BP3, RANBP1, TGIF2, VASH1, UQCRC1, HNRNPUL2, WARS2, FMNL2, ZSCAN31, ZBED5, CENPK, PNRC2, TXNDC15, DDX50, ICAM5, CHCHD1, GTF2A1, SH3GLB1, MYLK-AS1, TAF9, ZC2HC1C, UROS, GSN, GRPEL2, SUV39H2,
RPL19, CRYBA1, LAMC1, SUCO, RFPL2, DEMA1, ZNF292, AFG1L, RAD23B, DPY30, CPNE8, ARL5B, RNF11, F10, RLN3, HACD2, PPT1, DCAF16, RSF1, MTFMT, TMEM39A, CETN3, CDH8, NOL4, RECQL,
RAD54B, MIR3913-1, PPIL1, HAX1, IVNS1ABP, LOC283299, NIPAL1, ARHGAP1, TEC, E2F5, VPS25, ALG2, TMEM26, CFDP1, ALKBH5, RAB38, G6PC3, ZBTB3, TXNL1, RPL17-C18orf32, NUDCD2, DXO, DHX30, LLGL1, ADM5,
COQ5, LRRC75B, H3-3A, INTS4, TP53BP1, RSRC2, RLIM, TGFBRAP1, CCR1, CSNK1G3, KLF7, BCL9, AGL, METAP2, GLG1, ROMO1, ABHD18, SNX13, SIRAL2, HSD17B12, ANKRD24, USP1, H4C6, FBXL19, LYL1,
SRSF6, IFT70B, THAP3, FAM181A, EPM2AIP1, TMEM165, CCDC71, TRIM59, IKZF4, HMCES, GCC2, TP53RK, PIAS4, TRPC4, PHF10, CDK19, ADHFE1, ICOSLG, TBX3, ARB2A, KDM4C, INTS9, MARK1, POGLUT1, LOC100132111,
TIPRL, H2AC11, ARPP19, PER1, PSPC1, ZNF107, PURB, PRPF31, FNIP1, MIR933, TMEM106B, COPG1, PFKM, KBTBD7, BLOC1S5-TXNDC5, PFAS, NCR1, YIPF6, HS2ST1, GMFB, POLE3, SREK1, GPR37L1, YAP1, BCL2L13,
TBX6, MRPL39, ZNF274, FOSL1, CNOT7, LOC100130238, GXYLT1, CTH, SNORD65, PPM1K, EIF2S3, PANK3, RDH11, PACSIN1, ATXN7L3B, CCDC25, ZC3H15, TIMM8B, SLC30A9, ZNF165, CPA6, OLFML3, PDE7A, NFU1, FIZ1,
VPS13B, LUZP2, PSMD3, SEC61B, FMN1, ATE1, FAT4, XPO4, SLC22A20P, ANKRD12, CCDC150, COMMD7, LOC100132831, PECR, GTF3A, C9orf43, PPP3CA, CEP44, OXA1L, RPN2, HNRNPUL2-BSCL2, SEMA4D, PKD2L2, PKNOX2, ATP5PB,
CGNL1, ATP6V1A, ZNF548, UBXN1, LINC00324, ZSCAN29, ZC3H11A, PTPN14, FBXO11, SMS, TFAM, SEC23A, EP300, FLJ37035, COLGALT2, ZDHHC4, SPRR4, PDLIM1, TUG1, LRCH1, TSLIG3B, MRPL48, TMEM234, TEX14, TPI1P2,
INTU, ZNF559, ZNF71, COX5B, CWF19L1, UFD1, METTL6, TMEM18, TSC22D1, ZNF829, ARL5A, MIR372, LRRC57, DYRK4, THAP1, TOMM20, PALB2, TMED3, MMADHC, PSMB7, TTC12, ATM, LOC100128714, MIR9-2, CBX3,
AMACR, PCMTD1, MRPL23, VPS41, CATIP, COMTD1, NDUFB1, PIH1D1, TMPRSS4, ISCA1, GCFC2, ANKRD17, TADA3, SMARCA5, WDFY1, ARFGEF1, PDCD6IP, LTN1, BLOC1S6, SPATA31E1, TOR1AIP1, PAICS, XRCC4, SLC35D3, ZNF425,
EVX1, NAP1L4, NRG2, MAK16, BAG4, DDX46, COL12A1, CSF2RA, ZKSCAN2, PCA3, KLHDC4, HMMR, ORC1, TF, NDUFS1, CNN3, ARSA, NTMT1, ZNF260, FBXW2, FAIM, SMG1, RBM39, LOC100129361, LRRC55,
SNORD30, MATCAP2, TMA16, RMP64, BEND3, GPR27, PPP1R21, ARIH1, ARL4A, SAMTOR, ZNF675, SMARCAD1, RCC2, DIPK2A, XRN2, NUDT15, FIS1, SEPSECS, YTHDF2, ZFP62, FHIP1A, ANXA11, MTMR9, MAP3K7, POGZ,
ALG3, SMAP1, PPM1G, MIR4486, CHCHD5, THADA, IQGAP2, INTS14, VGF, PIGP, NUP35, PSMA4, COPA, LHX1, TNKS, TIPIN, ANKRD13D, SP3, MFAP3L, TMEM97, ARHGEF9, MTMR2, NDUFA9, USP48, MIR423,
MAP10, CNTLN, TMEM87A, ST13, AGPS, HIVEP3, TTC17, SLC67A2, RELCH, MIR205HG, ASB1, ZNF616, TXNDC12, DCLRE1C, PI4K2B, H3C11, NCOA7, PCBP1-AS1, SPRY4, TEX38, MYO1B, NUP205, UTP15, AURKAIP1, PDHB,
FAM120A, PPP1R13L, NDUFB8, SPCS3, MECR, ASH2L, PRAF2, METTL25, LZTFL1, PQBP1, TCN2, RPL36, MRPS15, LYPD2, DHX8, KIAA1958, NUSAP1, LOC100128398, DSCC1, HTT, DKC1, PROSER1, APTX, ACAD11, ADH5,
LOC643770, HERPUD2, GPR143, GCDH, SLC30A3, EZH1, CRY1, FAM50B, SLC35F5, NME6, NKAIN1, CEP152, MIR298, FRAT2, CSF3R, ATP5F1B, MAPK6, SPRED1, UBE3A, PDE12, ZMYM4, ATP6V0A2, HELLS, PABIR1, SDF4,
ZNF284, MRPS31, TARS2, CNST, MLH1, ICE1, MTREX, ARL1, ATP1B1, HERPUD1, MTX1, SCUBE2, GET3, MAP3K10, TPK1, NUCLEOLIN, UPF2, WDR5B, VSNL1, NLN, LOC647323, QRICH1, EIF3A, PHF14, PDIA3,
PTGER2, FEM1C, EPO, PAN3-AS1, ADK, MIR769, DCP1A, C1orf74, EEFSEC, RASSF5, WDPCP, ZBTB14, EPHB1, USP36, MRPL19, INTS13, STAM, LOC100289511, ITPA, PPHLN1, SKP1, MRPS12, VPS26A, RSU1, MTRF1,
MIR302C, DDX19B, RBMXL1, KCNMB4, RPL17, MRPS14, ZDHHC22, SNORD80, TRPC1, TMEM168, TYW3, CLTC, CHD4, PYCR3, TPD52, ATP6V1G2, LINC02145, IL19, ZFP91, EFCAB13, SSBP2, NOL11, MIR1281, NHSL1, GNG12,
DBF4B, PTRHD1, IPO7, NAA50, ASAH2B, PKN3, CENPM, ZMYND8, TARS1, ZNF300, RNU4ATAC, SPACA3, MPZL2, SMAD2, SMC2, DLD, MRPL11, SLC4A2, TMEM248, PAXIP1, MANBA, RBM12, RAB8A, CPSF2, UCHL5,
MRPL47, LMBRD1, MBNL1, MRS2, TMEM243, PSMC6, KCND1, PPP1R12A, ATG12, TMED10, PIM2, XKR8, UFSP2, SPEN, AHI1-DT, NDUFB4, BZW2, PRMT9, CST11, NAT10, NME1-NME2, LOC100288842, TSFM, U2SURP, FZD4,
CEP78, HCG18, NDUFAF7, NEK3, KCTD1, SETX, RPL39L, ANAPC5, ANO1, FOXN3, ZNF215, TLE1, TFB1M, NDUFB3, ARMC3, SCYL3, ACCS, DCAKD, MRPL15, LOC100288069, PMPCB, SNRNP35, SLC20A1, GATB, CMC1,
SNORA63, TYW5, ZNF57, SORD, PITHD1, SP4, MIR1469, PREP, MBLAC2, CD99L2, STAM2, MCAT, AGPAT4, CTPS1, ZKSCAN7, CDIN1, EPC1, M6PR, TEX30, PDCD4, ZNF622, ANKHD1, LIAT1, NDUFA5, BTBD8,
TPGS1, ESRP1, NCAPG2, UHRF1, KCNN2, RNF121, CENPV, LOC729966, NAA40, PAFAH2, LINC01465, PTMS, TRIM37, C3orf80, POLR1C, LARS2, RBM12B, CD52, L2HGDH, ZNF584, STAU2, MRPL45, CCDC59, MVB12A, TRIL,
RMI1, ARF4, HNMT, C11orf71, TYMS, H2BC12, RPL30, SPECC1, AIRIM, POLR1H, ZNF606, CRIPT, ZNF566, AMIGO3, LRRCC1, AKAP8L, ZUP1, MANF, NUP54, C2orf42, CDC14B, STT3A, ELMOD2, MSH4, SLC27A3,
TNFSF13, ZCCHC7, SS18, SUPT3H, ZKSCAN1, C1orf94, BNIP2, RGMB, RFX1, SERP1, DYRK2, RSBN1, EXOC7, PTCD2, ATP6V0C, DTD2, SIGIRR, HEXA-AS1, PFN2, ZNF793, CDC40, PRRT2, PIGN, ESPNL, RPRD1B,
KCNAB3, HNRNPA2B1, PRRC1, PRPF38B, PI4KB, CPT1B, PLEKHM3, HELB, APH1A, RBM23, DDX6, XPC, NEUROG3, CLDN19, MIR4744, PNPO, UBAC2, PKIB, FBXO30, FAM149B1, OSBPL8, CHMP3, TBCA, TP53, CRKL,
RANGRF, LOC339803, NME1, LEPROT, CALM3, LINC00339, RNMT, CLMP, NDUFB6, PROM1, IGSF22, PJVK, WDR26, FANCF, CCNG2, ZNF565, CDC37L1, HNRNPR, FAM216A, GALK2, CARNS1, TRAPPC5, MIR3677, COX20, EMID1,
GPAM, ZNF544, NAA38, CHST2, PTPMT1, ANKRD29, APOA2, LOC100505658, CCNH, H2AZ2, CFLAR, GABPB1-IT1, MIR3918, KPTN, TMED1, RC3H2, GOLT1B, CDCA5, SET, BTF3L4, UBE2Q2, UQCC3, ACAP3, CAP1, TOMM5,
GALNT7, FHIT, SNRPE, NMRK1, TK2, FTSJ3, TMEM69, ZNF471, ARHGEF2, SIK3, LSM3, FAM171B, PRIM1, RDH14, TM9SF1, NCAPD2, TULP3, FARSB, ALS2CL, PEX6, F5, RRAD, EFCAB7, STARD4, DUSP12,
CIAO1, NPTN, QRSL1, WWC2-AS2, AOPEP, YIF1A, HNRNPA1P10, SGTB, TRIP11, KAT7, MIR373, CCDC71L, FBXO38, MRPL34, AP4E1, NT5M, ZNF846, C9orf40, GUF1, C2CD5, GANC, KSR2, PSEN1, MAP2K7, C2orf69,
THRAP3, MIR371A, ST20, TLNRD1, HNRNPD, ERLIN1, AFDN-DT, WDR12, SNORD17, POLI, N4BP2L2, PRCC, C11orf86, PRPSAP1, USP24, PDE10A, NUP62, CCNB2, NACA, SETD6, LOC100506207, TRAPPC4, MIR632, USP4, SRSF2,
PIGF, GOLIM4, MIR4715, AHR, RAB28, TNNI1, WSB1, PDCL3, PRKRA, TXN2, TPR, MRPL21, ATP6V1D, LIPG, MIR3184, GUSBP11, ECH1, GMPR2, POLR2K, RIC3, GATC, LOC100128176, HAPSTR1, ADAMTS19, RAB5B,
XPO7, EBAG9, ACTR6, GLIPR1L2, ANKRD42, PEX3, ACP1, PRR14, PTGES, RRAGA, SNRPD3, FIRRM, PCDHB2, DCLRE1B, ZSWIM1, MYO9B, LOC100130691, GOLGA5, NCAPG, ESD, ZMPSTE24, NFX1, HSPA14, NKX6-1, DCTN1,
PINX1, TRIM44, RTRAF, PKN2, HSPD1, MRPL17, ZCRB1, LNPEP, NUDT5, TTF2, MIR4530, CRYZ, CYMP, COL14A1, SULT1C2, ZSCAN12, YWHAG, TMEM79, GABPB1, AP3M1, EPHA1, RBM26-AS1, AHI1, ZNF542P, FOXN2,
CAPZA1, SMARCC2, ENKD1, RNF139, SNW1, RSPH4A, ZNF253, MTA1, MIR4526, NPHS1, EMC3, TAF12, NPRL2, BCAT2, TMEM233, RGS2, RNF150, ASXL3, TRAPPC8, DDIAS, NAA15, SNORA17B, POLR3C, PAK1IP1, GARS1,
STAMBP, TMEM260, ISLR, ERCC3, CCDC142, H2BC21, VAMP4, CENPL, KCNK15, PIK3C2A, RBM14, MUL1, LOXHD1, ADPGK, MARCKS, DEDD, ATP5PO, CNOT9, MTIF2, LOC401463, MFSD8, UBE2N, ATP6V1G1, ADNP, FBXL18,
LIMK1, WDHD1, NBR1, COMMD10, RBM45, ZBTB1, GTF2E1, PPM1D, SLFN13, SENP6, EPRS1, GEMIN6, SNORD68, PDP1, TBCK, HPRT1, SPAG5, CATSPERE, YTHDC1, CDC14A, BMS1, ACAP1, HDLBP, DARS2, MIR922,
LYRM4, BTN2A3P, DCAF6, PACS1, ALG6, ZSCAN23, CCAR1, KCNK1, FGF2, ARHGAP5-AS1, GGPS1, GFER, ZBTB11, IL4I1, ISG20L2, MBD5, MIR567, TSLIG2, CHCT1, ERCC2, AKAP9, ZFP37, LEMD3, CDHR2, ANXA3,
HOXC12, SEC22C, HYCC2, VPS37A, ZFPL1, CACYBP, CBY1, RNF187, HACL2, SLC35G2, ELP2, C19orf33, UBE2Z, FNBP4, SDHD, ZNF114, OXNAD1, KAT5, WDR89, PEX19, MTARC1, EMC4, ICE2, HRC, ZFYVE16,
MZT1, MALSU1, PDE3B, RNF115, ASB3, DCTN4, HMGXB4, SNRPG, CLCN2, CEP63, GOT1, CATSPERG, R3HDM1, TRPM3, MEGF9
